Erdheim-Chester disease
Homo sapiens, Enrichr library Rare Diseases AutoRIF ARCHS4 Predictions

Set type: genes associated with a disease
Resource: https://amp.pharm.mssm.edu/geneshot/

Genes (200):
FLVCR2, SLC15A3, MMP19, STAT6, IFI30, NOD2, CAPG, CSF1R, EHD1, RAB35, GBP2, NFKB2, RHOG, LITAF, IER3, SRC, MOB3C, SPHK1, IL1RN, LRP10, NINJ1, TNIP1, CCR1, PNPLA6, IL13RA1,
IFNGR2, PFKFB3, GRINA, MAPKAPK2, TEP1, APOBR, STK40, LILRB3, GM2A, RAB5C, ARHGEF2, PIK3R5, CHST11, TFE3, MAN2B1, CXCL16, PACSIN2, MYO9B, HCK, PTPN1, SPI1, ZDHHC5, CCRL2, ARRB2, CSF2RB,
WDR1, VASP, CAPZB, ARHGAP31, RAPGEF1, PRKCD, NUCB1, C1QC, CREG1, PLEKHO2, STXBP2, SOD2, MGAT1, CTSZ, TCIRG1, RXRA, NCF2, DHX58, TICAM1, LAPTM5, EMILIN2, MVP, PIK3AP1, GNAI2, ITGAX,
EHBP1L1, EFHD2, IGF2R, PLEKHO1, ISY1-RAB43, AOAH, TYMP, ELL, PARP12, CEBPB, STAT5A, NADK, TAP1, CLCN7, CTSB, ICAM1, RPS6KA1, TLR2, MPEG1, DNM2, TRIP10, TNFAIP2, METRNL, PIM3, FURIN,
ANXA11, TLR8, ARAP1, SECTM1, RIPK1, PLEKHM2, TMEM127, SIGLEC9, APH1A, TRAF1, MAP2K3, LILRB2, LGALS9, TRAPPC10, SDF4, LAMP1, GRAMD1A, ELF4, UPF1, PICALM, KLF13, RNF19B, ADGRE2, ZNF710, TBC1D2B,
ITGAM, B4GALT5, WDR81, PSAP, TOM1, PILRA, ARHGEF11, N4BP1, FOSL2, LYN, CMKLR1, ZNFX1, ADORA2A, NFKBIE, SH3BP1, RAB7B, AMPD3, SQOR, LILRB4, TGFB1, ABCD1, LILRB1, CTSD, SIGLEC1, AQP9,
MSC, OSCAR, C3AR1, CYBB, TNFRSF14, TLR4, FLII, SBNO2, STX11, TMBIM1, CCR5, SIRPA, IL10RA, HELZ2, ADA2, FCGRT, ZC3H12A, PPP1R18, LACTB, SLAMF7, GAK, NFKB1, PTPRJ, CD68, C5AR1,
OGFR, TLN1, HLA-A, FBRS, ACSL1, CTSH, AP5B1, CHMP4B, TRIM25, CTSS, CD4, THEMIS2, TNFRSF1B, RELB, PLAUR, GAA, GPR84, SLC6A6, NPL, SOCS3, GRN, SLC43A2, BCL3, USF2, UNC93B1
